Organism: Bos taurus
Source: Gene Ontology annotations
Aspect: biological process
Evidence codes: IEA electronic annotation

Genes annotated directly (1):
- PRKCD (protein kinase C delta): involved in, IEA

Further genes annotated to more specific terms (4):
SPHK2 ENPP7 SIRT3 PLA2G6

GO term: regulation of ceramide biosynthetic process
Any process that modulates the frequency, rate or extent of a ceramide biosynthetic process.
Identifier: GO:2000303
Synonyms: regulation of ceramide anabolism; regulation of ceramide biosynthesis; regulation of ceramide formation; regulation of ceramide synthesis
Parent terms: is a regulation of sphingolipid biosynthetic process
Regulates: regulates ceramide biosynthetic process
Child terms with annotated genes: positive regulation of ceramide biosynthetic process (5)
